microRNA set: mir-3670
Organism: Homo sapiens
Source: miEAA, miRBase Family precursor

microRNAs (4):
hsa-mir-3670-1, hsa-mir-3670-2, hsa-mir-3670-3, hsa-mir-3670-4
